regulation of neurotransmitter transport (GO:0051588)
Caenorhabditis elegans, WormEnrichr library GO Biological Process AutoRIF

Set type: genes linked to the term through PubMed papers that mention both

Genes (69):
- aex-3 (MAP kinase-activating death domain protein)
- C56E6.2 (Ras-related protein Rab-21)
- casy-1 (Calsyntenin C-terminal domain-containing protein;Secreted calsyntenin-1)
- cav-1 (Caveolin;Caveolin-1)
- cdc-42 (Cell division control protein 42 homolog)
- ceh-28 (Homeobox protein ceh-28)
- cha-1 (Choline O-acetyltransferase)
- daf-16 (Forkhead box protein O)
- daf-2 (Insulin-like receptor subunit beta;Protein kinase domain-containing protein;receptor protein-tyrosine kinase)
- daf-6 (SSD domain-containing protein)
- dbl-1 (Protein dbl-1)
- dkf-1 (Serine/threonine-protein kinase dkf-1)
- egl-17 (uncharacterized protein)
- egl-19 (Voltage-dependent L-type calcium channel subunit alpha)
- egl-6 (G-protein coupled receptors family 1 profile domain-containing protein)
- ehs-1 (Eps15 (endocytosis protein) Homologous Sequence)
- emb-27 (Cell division cycle protein 16 homolog)
- exp-1 (Gamma-aminobutyric acid receptor exp-1)
- F46C5.9 (WD_REPEATS_REGION domain-containing protein)
- flp-10 (FMRF-Like Peptide)
- flp-17 (FMRF-Like Peptide)
- flp-2 (SPREPIRF-amide)
- flp-21 (GLGPRPLRF-amide)
- flp-5 (GAKFIRF-amide)
- glr-1 (Glutamate receptor 1)
- glt-3 (Putative sodium-dependent excitatory amino acid transporter glt-3)
- gpa-13 (Guanine nucleotide-binding protein alpha-13 subunit)
- hif-1 (Hypoxia-inducible factor 1;PAS domain-containing protein)
- itsn-1 (Intersectin-1;SH3 domain-containing protein)
- lev-10 (CUB domain-containing protein)
- lgg-1 (Protein lgg-1)
- lgg-2 (Protein lgg;Protein lgg-2)
- mdt-28 (Coiled-coil domain-containing protein mdt-28)
- npr-1 (Neuropeptide receptor npr-1)
- ocr-2 (Ion transport domain-containing protein)
- odr-3 (Guanine nucleotide-binding protein alpha-17 subunit)
- osm-9 (Ion transport domain-containing protein)
- pde-4 (Phosphodiesterase;putative 3',5'-cyclic-AMP phosphodiesterase pde-4)
- rab-3 (Ras-related protein Rab-3)
- ric-8 (Chaperone ric-8;Synembryn;Synembryn-A)
- rrf-3 (RNA-directed RNA polymerase)
- ser-7 (G-protein coupled receptors family 1 profile domain-containing protein)
- slcf-1 (MFS domain-containing protein)
- slo-1 (BK channel;Calcium-activated potassium channel slo-1)
- slo-2 (RCK N-terminal domain-containing protein)
- snf-11 (Transporter)
- snf-12 (Sodium-dependent transporter snf-12)
- snt-1 (C2 domain-containing protein;Synaptotagmin-1)
- sol-1 (Suppressor of lurcher protein 1)
- sta-2 (Signal transducer and activator of transcription b)
- swip-10 (Metallo-beta-lactamase domain-containing protein 1)
- tph-1 (Biopterin-dependent aromatic amino acid hydroxylase family profile domain-containing protein)
- unc-11 (Phosphatidylinositol-binding clathrin assembly protein unc-11)
- unc-119 (Protein unc-119)
- unc-13 (Phorbol ester/diacylglycerol-binding protein unc-13;Protein kinase C)
- unc-18 (Acetylcholine regulator unc-18)
- unc-2 (Voltage-dependent calcium channel type A subunit alpha-1)
- unc-25 (Glutamate decarboxylase;Glutamate decarboxylase 1)
- unc-3 (Transcription factor unc-3)
- unc-30 (Homeobox domain-containing protein;Homeobox protein unc-30)
- unc-37 (Transcription factor unc-37)
- unc-4 (Homeobox protein unc-4)
- unc-47 (Vesicular GABA transporter)
- unc-7 (Innexin;Innexin unc-7)
- unc-86 (Transcription factor unc-86)
- vhl-1 (von Hippel-Lindau tumor suppressor homolog)
- wsp-1 (CRIB domain-containing protein)
- ykt-6 (synaptobrevin family protein)
- zag-1 (Zinc finger E-box-binding homeobox protein zag-1)
